Organism: Homo sapiens
Source: GTRD 20.06 (part 2 of 6)
Method: at least one ChIP-seq meta-cluster of the factor in the promoter, -1000 to +100 bp from the transcription start site

Bound genes, continued:
ZFP69B, ENSG00000280275, AC097478.2, ENSG00000227227, PPFIA3, MEX3B, AXIN2, ATF7-NPFF, RIBC1, FAM217B, NDUFA9, USP48, N4BP2, ENSG00000267629, HDAC9, LYNX1, TDH-AS1, WWOX, MAP1LC3B, TRIM61, AC091544.5, ADRM1, MSANTD2-AS1, CRAMP1, RNU6-1035P,
PRKD1, PSMC3IP, COL4A1, ZNF195, ATP6AP2, ENSG00000250622, DUSP13B, ATG16L2, TNFRSF14, TSC22D2, ENSG00000283189, SESN2, DCAF8, MAGI1, MMP11, EPB41L1, IGSF9B, WFDC3, CCNQ, NAGPA, MIR7155, AC074044.1, EEPD1, ENSG00000272556, EIF3E,
CNOT8, SUGT1, ENSG00000258924, TMEM54, ULK3, C1D, SRGAP3, FAM110C, NAMPT-AS1, ERCC6L, ENSG00000263958, SLC40A1, USP12, KDM4D, GJC1, SNTB2, AIFM1, ZNF252P, SNAP29, CD200, RBM47, SNHG8, CPNE2, ZPR1, SPCS3-AS1,
LOC105370792, AC103952.1, PDK1, REPIN1, VRK3, NUDT17, NAA10, MAST1, ENSG00000238165, CBLN3, MAP3K1, ENSG00000279339, HSPA8, ZNF689, FSTL4, ST6GALNAC2, AC104662.2, FOXI1, NEDD9, ENSG00000177822, GOT1, ADPRHL1, SLC12A5, IMP4, SSBP3P5,
ABCC11, ZBTB16, TRPM4, ENSG00000262587, HPS4, PQBP1, TMEM268, ZNF473CR, UBXN8, SLC25A44, NBPF3, ENSG00000231188, ENSG00000176124, SHLD2, NPR3, FEZ2, RHOBTB2-AS1, APBB1, EIF3J, NAP1L4, PCYT1A, ENSG00000258704, ENSG00000276718, TMSB10, MFGE8,
ENSG00000233929, ATAD1, ONECUT1, MIR4740, TSC22D1, ARL2, C5orf34, HAND2, YIPF2, GLIS3, LINC02098, TFEB, SIRT2, CTSA, MRAP2, ENSG00000238279, PHRF1, LOC101929536, NANOS1, WLS, RPS15, ESAM, LRRC37A3, MBD3, H4C11,
NUP35, ADSL, KAZALD1-DT, DVL2, RPP38-DT, ENSG00000249846, H4C12, PFN4, NCK2, LSM14A, LRRC36, UROD, ELMOD3, RN7SL346P, ENSG00000277830, RNF187, SNHG28, COL12A1, INKA1, STAT3, VIM-AS1, ENSG00000279704, GPR162, AC093249.2, CARMIL2,
ATM, TACR1, LIMD1, HK2-DT, GATA4, TUBB8, MAPK12, FDPS, KTN1, SPTAN1, SERF2, CTU1, LINC01775, ETV2, SNHG29, RHOF, CDIPTOSP, AL592402.1, AL590787.1, HSD11B2, KLHL25, SEPTIN7P6, TC2N, PHAF1, H4C16,
DRAM2, FCHSD2, RNVU1-3, ATG14, GNAI2, AC106782.5, hsa-mir-423, S100A4, MDM2, STRIP1, ENSG00000229970, ZNF483, LOC101927687, ZHX1-C8orf76, CITED4, GSTCD, ISM1, FASTKD2, LOC105371240, TBC1D19, CCNJL, AP001107.2, OTUD3, PFDN6, KAT6A,
SMARCC2, AC007679.1, LYPD3, AC106739.1, DNAAF19, POLR1G, GDF1, TIGD3, CREB3L2, WDR33, UBE4A, TMED10, ZFP82, MCM8, ENSG00000266929, KCTD13, SNAP47, RAP1GAP2, ZNF548, STARD9, BRMS1L, CDK11B, ENSG00000230337, ENSG00000253582, HERPUD1,
GGPS1, SIPA1, COLEC11, DUS2, IQCE, LINC01972, SLC2A11, MED18, SSB, COX7A2, CHMP3, KRT18, FBXO6, LINC01356, PITX2, TMEM200A, ENSG00000240050, ST8SIA6, MORN1, RPL8, TEX13D, RNY1, KLC2, LINC00933, GAA,
VTI1A, FRMD5, GMPR2, ENSG00000226954, MT-ND2, ATF4, AL139287.1, LOC400622, ZNF585A, TRPM6, H2BC12, TBX6, ENSG00000236751, CD36, TRAK1, PTDSS1, FAM221B, ARHGAP18, GLYR1, DOCK7, ENSG00000260101, VGLL3, SUGT1P4-STRA6LP-CCDC180, SACK1C, ITGA9-AS1,
ENSG00000278999, ZNF232, ENSG00000269547, PDIK1L, ENSG00000272657, WASHC4, IARS2, ZC3H15, SNORD32A, ALKBH1, STN1, LIPT1, GRID2, MMD, CHD2, HMOX1, DBX2, MAP3K21, PTPRM, TGDS, PPP1R12B, AC005332.4, COA6, GAS7, DIP2A,
EIF2S2, NOC4L, TSNAX, TAGLN3, DIAPH2, LIN9, ENSG00000235790, SNHG26, MMP17, RNPEPL1, POLR1H, SMG9, ADNP, CDCA7L, HILPDA, FNDC5, SSR4, NDUFAF8, TBC1D17, FSIP2, NHERF2, RPL39, LOC124900193, SSBP4, DIABLO,
ADGRB3, C1orf174, LINC02762, CEP20, MVB12B, ENSG00000273812, LINC01010, TAF13, CTSL, RNASEH1, MFF, FHIP1A, TRCR1, PNKD, ENSG00000246889, RASSF1, ENSG00000257830, C1orf122, SAYSD1, MRPS11, ENSG00000250905, RPGRIP1L, POC1B-GALNT4, TIMM22, AIMP2,
ENSG00000196951, HNRNPAB, SNX21, TRPM1, BBS5, SHB, ENSG00000272459, ZNF239, ZNF561, ADPRH, MIAT, RBM15-AS1, ZNF341-AS1, SALL1, GTPBP6, LINC02643, MAPK4, FAM76A, C21orf91, ACTN1, FDFT1, ABCA4, CDNF, ABCC4, CDKL5,
UQCRB-AS1, DEK, CAMKMT, DEAF1, IFT57, TNK1, LRRC40, SHF, PVALB, CRELD2, MIR4999, ODF2, CDC123, ATP6V0C, TMEM64, PEMT, SV2A, ERH, NKX6-2, L3MBTL1, SMARCAL1, CYP4F22, CNPY4, MIR375, SLC35F2,
ENSG00000277112, DAZAP2, C1GALT1C1, AC113398.2, SCAT8, LOC124903931, ZSCAN29, ZNF830, PDCL3, CYP2U1, TRGV5P, ADIPOR2, INSL4, FEZF2, IGF2BP2-AS1, NUP214, SLC25A11, BFSP1, NPAS1, CASP8, TRPM7, SRP9, CCS, RSBN1, EXOSC3,
STAM-DT, GRIN3B, MPLKIP, SIAH2, RGS11, FBXW2, AL157944.1, VCPIP1, ENSG00000281348, MIOS, NOP35P1, TUBE1, ATP13A1, ENSG00000244239, Metazoa_SRP, LARP4, CEP131, CDH23, TOP6BL, CDC45, ENSG00000249599, NR2F2, ST18, AMBRA1, KIF26B-AS1,
ENSG00000273596, KIF6, ENSG00000250159, KBTBD8, ZFP62, KLHL22, RNF130, AL596094.1, TRAF6, LTA4H, AK7, METTL26, ENSG00000280367, MAP4K3-DT, AP000347.2, ERGIC2, PPP1R17, PELO-AS1, TMEM35B, DACT3-AS1, EIF2AK1, PIK3R4, ZNRF3-AS1, GPSM3, KBTBD11-AS1,
CMC1, CFAP74, CHRNA5, HOXD8, GOLGA8M, SNORD49A, LRCH4, AC006483.2, VPS13A, OXA1L, MACO1, GSE1, HIF1AN, ENSG00000279708, ENSG00000280132, LINC01271, PSMB1, ATP9A, AP000892.1, DDA1, RNF141, BMPR1A, AC106028.2, ACP2, ENSG00000260729,
AL161640.1, ESCO2, ZBTB37, RNVU1-28, UPF2, DNAH2, ENSG00000259238, RNF32-DT, ISOC2, RTTN, C5orf47, METAP1, TMEM130, AC067930.1, CCDC148, HBS1L, ENSG00000242759, OR7E156P, GCFC2, CBX4, ENSG00000270754, ENSG00000188223, TMEM201, EPHA5, ENSG00000283263,
ZNF568, ZNF174, SEC22A, EYS, EIF4E1B, ABCC5, UTP15, RECQL4, SNX11, AL118558.3, FXR1, HPRT1, TSC22D4, CUEDC2, RPS15A, CEP170B, LINC03052, CACNB4, ENSG00000214867, DNA2, NDUFS6, YBX1, ASH1L, AL136131.3, HMOX2,
PIGL, LOC100288637, FBXO24, MTMR1, NAPB, RAB8A, OLFML2A, KMT2A, RPS13P3, DEF6, MIR212, SARDH, GNAT1, TLCD4, ICAM1, ENSG00000259053, SEPTIN4, CPEB2-DT, TRERF1, TBC1D2B, AC087623.2, MMD2, KRTCAP3, ATXN7L1, LIG1,
NOS3, ENTPD3-AS1, AP1M1, ENSG00000268400, LZTR1, PEBP1, ENSG00000214826, RBM19, ENSG00000258674, GPRASP1, SMIM14-DT, EXOSC10, CPNE7, NCR3LG1, EHBP1L1, CIB1, AL512604.3, ZNF692, RPL34-DT, DNAJC25, SRRD, SLC7A6OS, STYX, ZNF431, ENSG00000224418,
ENSG00000225513, ENSG00000279621, HAGLR, C8orf44, KLF6, TBC1D4, CDADC1, PTPRJ, PCBP1, ATG4D, NR4A1AS, OLFML3, GPD2, RORC, CACNA1E, CRNKL1, ALG9, MRPL33, TMEM259, SEC24B-AS1, ARGLU1, SNTG2, TAFAZZIN, ARHGAP4, GLO1,
MINAR1, VWDE, BSDC1, METRN, AMN1, MRPL14, PLEKHA6, IL1RAPL2, TMEM266, AGTRAP, POU6F2, FMNL2, MCEE, FBXO36, PRR13, RPRD1B, ENSG00000256615, CRACD, LRRC9, LINC00473, LUC7L3, NAB2, ENSG00000256632, RUNX1T1, ENSG00000270299,
PRPF39-DT, H1-2, LYPD6, ZNF383, VOPP1, MIR6813, SELENOI, RAF1, COX10, CAB39, FAM110A, ENSG00000206417, IGFL2-AS1, TBC1D23, PER3, PPP1R1A, MYC, SIRT6, SDE2, RNF114, AKTIP, SH3BGRL3, Vault-3, CLTC, SCPEP1,
ISLR2, PIP5KL1, METTL13, COMMD3-BMI1, ZNF236, MAP7D3, SYT11, MAPK9, KIF12, SNORA44, ENSG00000272762, RXYLT1, USP24, PGM2L1, TJP2, CREBBP, CAMSAP1, PRDM2, MLYCD, EPDR1, PCCA, ENSA, PLA2G12A, BTN3A2, POLR3A,
RNF135, ENSG00000227195, COQ8B, NASP, NCK1-DT, ENSG00000230658, KCTD12, UBE2D4, HEMGN, F2R, EFCAB10, SNED1, ENSG00000253234, ITPA, ZNF770, FLT3, ENSG00000256950, ENSG00000229766, ENSG00000255236, FAM20C, AL357127.1, SMARCE1, SPIN1, MGARP, TAC3,
TLCD3B, SGK3, AL353622.2, E2F1, ENSG00000260007, SLC25A36, OR5BC1P, RAD23A, AC027682.6, ATF6, FAM89A, ATP6AP1, ENSG00000272617, AL121970.1, FRG1, ENSG00000229492, NOM1, EHHADH, TFAP4, TRIM29, SACS, CCDC38, SMO, CNTN1, MGST1,
AFF3, RAB28, CA2, CMC2, GNG3, HIST1H3B, AL139246.5, BRAF, INTS11, IHO1, FAM50B, BCL7C, ZNF397, RNY3P16, TEX9, DNASE1, TIPRL, LOC100421842, NFATC4, ENSG00000255136, DCTD, PLTP, GNG13, DDX11, MTUS2,
DNER, MRPL27, ESR2, PRRX2-AS1, NSMCE3, ENSG00000268364, HIBCH, SPHK2, DNAI4, ENSG00000271335, FASN, AC010327.5, DYNC2LI1, PALM2, LEMD1, ZNF461, SCAMP1-AS1, PPDPF, NSUN2, HOXA10-HOXA9, AL138966.2, DOCK1, SLC22A4, SIGIRR, ENSG00000225336,
ENSG00000265818, STAT1, ENSG00000272277, ENSG00000282840, ATOSA, EGLN1, TSFM, FOSL1, FHAD1, ENSG00000230570, PTGES3L-AARSD1, TUBA3GP, ITIH5, ZBTB26, NMNAT2, CANX, ZNF260, SOX2-OT, DMD, ZCCHC4, AF111167.1, UBTF, PPP1R15B, MFSD8, DOP1B,
PEDS1-UBE2V1, SCAND3, SNRNP200, LMNA, HDAC4-AS1, VAPB, STIP1, AL359232.1, ZBTB5, PLPP1, AL139412.1, PAX3, NEUID, KRT7-AS, CCDC137, NBEAL1, CCDC51, A2M, MKI67, CDC42EP3, MCM3AP, NDUFB10, DNAJC14, CRB3, GCH1,
ENSG00000279283, HIF3A, B4GALNT3, GTF3C2-AS2, ARID4A, CPNE4, ATP6V1E1, IFT20, CTDSP1, CDHR4, TSHR, AP001178.1, AC009065.1, DAP-DT, LY6K, HOXC11, ENSG00000228242, NUP62CL, CDC37L1, FXR2, USP35, SORBS3, USP38-DT, AL158151.3, RIOK1,
CPD, UBE2I, CREM, PLPPR1, ENSG00000168852, GUCY1A2, THAP7, TMPOP2, KLHDC2, AL691459.1, SLC9A8, TSPAN17, ASXL3, ADGRA3, CCDC25, AC012313.9, FBXO22, ARHGEF4, ZNF271P, SEMA6B, ENSG00000277524, GDPD5, C2, ENSG00000228274, TRMT13,
MBNL3, ENSG00000178882, POLH, SLTM, MAP2, ARIH1, CSNK2A1, ENSG00000228839, ZNF10, NFIL3, FCGRT, FAM43A, PACSIN1, SLC2A4RG, C9orf40, URGCP, DIPK2A, AL135905.1, ENSG00000261227, TYW3, PHF7, AHR, HGS, B3GAT1, MRPS2,
CA4, LGR4, MIR4715, AP5B1, PRUNE1, AFG1L, LMO4, ENSG00000184220, ARHGAP17, TIFA, WWTR1, SON, CEP135, WDR59, DDX59-AS1, NOTO, ENSG00000237380, COG3, ENSG00000223612, ENSG00000256030, LPCAT3, PRPSAP2, KMT2C, RPUSD2, CBFA2T2,
C9orf78, IL12A-AS1, DDX11-AS1, TNRC6C, AC011495.3, KIF5C, ENSG00000226659, ENSG00000270781, LOC105372480, VPS37C, CDIPT, MAFA, ENSG00000279063, FSD1, MBTPS1, ZBTB11-AS1, ENSG00000198788, AATF, ENSG00000255018, MAP4K1, TMBIM4, MR1, COPS3, ENSG00000218027, SNU13,
NSA2, NT5C3A, KCNK1, C10orf88B, MECOM, ATP7A, VAX2, ENSG00000232298, PIWIL4, AC068473.5, SLC25A27, KIAA0753, WDR44, ZMIZ1, MAP1A, ENSG00000248222, RASSF5, ENSG00000255864, ENSG00000276771, ATP5MF-PTCD1, ENSG00000273433, ENSG00000267581, COA1, MAP3K20, FLT3LG,
ENSG00000259717, LIN52, MAP3K13, ENSG00000224157, MIR3138, AC104506.1, CDH3, CENPW, PEX3, C11orf58, AL023806.1, HSPA7, ENSG00000250344, DRC8, MACF1, SIX5, FBXO3, SLC38A4-AS1, CRYBG3, REEP1, LTBP2, ESPNL, ENSG00000259923, ENSG00000226074, ENSG00000251569,
ZNF747-DT, MIR4646, STK33, TRMT1, OSBPL6, LYAR, CEBPA-DT, ENSG00000251161, ENSG00000248503, AC139887.1, PELI3, C2orf68, FBXO16, CPOX, WDR13, C12orf43, MBD4, CACHD1, PCSK1N, PTPN18, PCBP1-AS1, ATL2, TMEM151A, OLA1P2, H1-9P,
ENSG00000259060, U2SURP, SUPT3H, PIGS, ENSG00000234494, MAFB, ACTR8, GRAP2, PRRC2B, CDKN2D, RNF157, ZBED3, PHF2, NACC2, AC005759.1, SACK1F, QRSL1, GOLGA8B, ANKMY1, RPS4XP15, RWDD3-DT, LINC01399, SMC6, MTHFSD, TYW2,
ZSWIM8, LLGL1, WDR48, MIR4281, WDR45, ENSG00000263884, PTPN23-DT, ENSG00000267740, PRR5L, IRF2BP1, AASDH, ADCK5, GPC1, SLC9A5, LYPLAL1-DT, ZNF367, LSM14B, FKBP15, CCDC92B, DNAJB11, GPR160, ENSG00000258017, VPS54, PLXND1, FAM171B,
MCOLN3, RBM28, ATP6V0A2, IAH1, DBN1, SERINC4, CDKN2C, PPP1R16B, OTUD5, KRT10, TLNRD1, ZNF317, ABHD13, MEMO1P4, ENSG00000272195, TPM2, TGFB3, SMARCAD1-DT, XRCC6, ZFAND3, EIF3B, TTC14, NEO1, TRNAU1AP, CHKB-CPT1B,
ZNF667, KRT8P12, PTPDC1, ISCA1, TMEM42, IFIH1, LOC105274304, ENSG00000264668, SHOC2, EGR4, RNU6-993P, ENSG00000271654, ZDHHC17, AL360012.1, ENSG00000236779, HMGA2-AS1, MTG1, CKS1B, NAALADL2, ENSG00000253981, ZNF827, CAB39L, KBTBD11, NUDT6, AK2,
AC104472.1, ENSG00000273088, ZNF227, BICC1, TRPC2, SOWAHD, LSM3, PCSK9, AC021188.1, KLHL8, CYB5B, ENSG00000224806, ZNF444, RNU1-2, NIM1K, MTO1, MOSMO, WASF1, AC108865.1, PLD5, FBXO4, UBQLN2, ZBTB3, DNAAF1, THEM6,
PLEKHA8P1, UBE4B, ATP6V1F, GPM6B, CENPS-CORT, RNU1-6P, MAEA, NID2, CIP2A, ENSG00000260669, EHBP1-AS1, DLG4, IFT22, DLL3, LOC100505942, RAET1E-AS1, CD72, ASPH, PTPN14, ENSG00000223653, PRRG2, ERBIN, SSR3, TATDN3, CD164,
AP003419.3, MAP2K5, AKT2, HARBI1, SIX3, MORC2, NFKBID, MIR3659HG, SERTAD1, BRD3, DYNLL1, AZU1, SNAP25-AS1, AC135050.5, NFATC2, NDFIP2-AS1, SIGMAR1, ENSG00000261514, ZNF75A, SLC35A3, ENSG00000238290, SNX2, HAGHL, USP20, SENP8,
ENSG00000273750, AC010913.1, PLXNB2, B9D1, COPRS, PARL, SPPL2A, ARRB1, CLIP3, TRAPPC13, ENSG00000212978, C5AR2, CACNA2D1, SCGN, ENSG00000279631, ENSG00000224897, GABPB1, GK5, LHX9, PTPN13, LINC02381, EXO1, HCG15, LPAR1, HDAC8,
FBXO17, LOC124900217, SPDL1, ABCC3, AC013565.3, GRINA, LHFPL4, DNAAF8, SH3D19, PTPRG, LRRC1, MOB4, SYCE2, NOL6, AL645941.1, EXOC2, ENSG00000163156, GCGR, ENSG00000265008, ENSG00000259316, DHX30, TEX261, HIST1H3C, TFPI2, NORAD,
ARHGEF33, RANGAP1, POLR3K, YTHDC1, AC099508.1, ENSG00000257488, VWA8, MTG2, AC007663.3, C10orf143, CREB1, PSD4, RPA3, PYGO1, RHCE, P4HTM, KLHL7, ENSG00000251604, ENSG00000280303, WASL-DT, AC005229.4, TLK2P1, RUSC1-AS1, NDUFC2, LTB4R2,
UFL1, RPS8P1, AC098850.2, SNORD37, PFDN2, KCNH6, ENSG00000233529, AC137590.2, MAPK8IP1, SUN2, WIPI2, LRCH3, RABGAP1, CAPS2, MYL6B-AS1, ACAT1, MIR584, AC005696.1, PRXL2B, FBXL13, ENSG00000115239, NLK, SLIT2, ARMC5, EEF1AKMT2,
DEGS1, TXNDC16, PRKCQ-AS1, SNORD52, ALG10B, H4C2, DPAGT1, ZBTB20, NADSYN1, ABCE1, ZRANB2-DT, TRPM2, NFIB, ENSG00000254027, APH1B, WDR6, MRPL11, TMED4, TM9SF2, PODXL2, RELB, RCE1, ZKSCAN3, LHPP, SLC12A2,
JMJD4, KDELR2, DDHD1, EIF2S3, RNPEP, GMPS, DUSP4, TAFA5, MIR4261, ENSG00000188185, UCHL5, AC020765.2, CAPN15, SORT1, PTPN11, FLVCR1-DT, IGLV1-47, STK4, LINC03143, FKBPL, HERPUD2-AS1, POLD4, QDPR, PIK3R5-DT, ANO1,
TSLIG1, TMEM14C, HSPA5-DT, EMSY, LHB, ATP6V1G1, IGSF11, ZNF674, TXLNA, PLCB4, PSMG4, NOTCH2NLA, SAR1B, EIF2B1, CEP295NL, SLC9B2, RPL13, GNA11, QRFPR, ACSS3, CLMB, RN7SL1, FAM131A, MTMR3, CFAP52,
SSH3, CTRB2, TYW1B, NOB1, DLG1, MEF2C, RBM26, CBLL1, ARRB2, TTC33, UBE2D2, AC040914.1, RNVU1-2, BNIP3L, FBXL15, ZNF584, TRAM1, PLEKHG1, AC025287.2, DBNL, AL592166.1, SLC33A1, SDF4, MLEC, AL359636.1,
ENTPD5, ENSG00000180071, BMS1P4, SNX8, RAD51-AS1, PLD1, EHD1, BECN1, VPS11, CHUK, ANXA1, CPA5, AC007922.3, PAAF1, LINC02029, LMNB1, AL450468.1, PKP2, ZNF148, CC2D2B, IGHMBP2, SIM2, CDC42BPG, HABP4, DEPDC4,
SLC1A5, RPN1, PARD3B, METTL17, AL162595.2, JMJD7-PLA2G4B, FRMD6, EMID1, ENSG00000200084, SCNN1B, TRMU, HAPLN1, NUTM1, AL360182.2, TCF7L2, BCL2L13, EGLN2, TRAPPC9, TMEM106B, RPS29, MTRR, PDPK1, SBNO1-AS1, ATP8A2, C10orf67-AS1,
C2orf92, ENSG00000176289, CATSPERB, NDRG1, STAMBP, DLGAP2, MC1R, ENSG00000225727, ENSG00000203761, ENSG00000227370, RASL11B, VTCN1, BAG5, PKN1, QTRT2, SLC35A1, KCTD1, TXNDC5, GAPDH, RCC1, KCTD14, ENSG00000215878, CSPP1, CORO1A, ENSG00000214559,
ABTB3, HDAC2, ENSG00000205464, BRD3OS, HNRNPA3, ZDHHC8, LINC00629, ABCB1, MIR885, ENSG00000260735, DSG2, LOX, ZFC3H1, CYP2W1, NR2F6, DMWD, SELENOS, TMC5, TRAF1, PPP4R3B, LINC01411, ZNF213, ENSG00000279048, LINC01322, EVI2A,
ENSG00000237352, ETV4, ARHGEF40, ENSG00000197582, ANGEL1, ENSG00000283549, TFRC, LINC02981, DYNLRB2, POLL, CDK6-AS1, TMEM120B, LIMK1, ENSG00000278013, AC008686.1, MPC2, DGUOK, SPAG1, MIR4674, ENSG00000272888, ENSG00000246250, DDOST, CSRP1-AS1, ENSG00000251209, SNORD48,
HEATR5A, GALNTL6, AP3S2, TMEM63A, H2AZ1, PPP1R13B-DT, RNF38, AC079305.1, TMED3, E2F5, AC084125.1, SPATA17, ENSG00000280852, TRIM2, NIPAL2, RPL3L, ENSG00000226819, RPGR, LOC115308161, AMZ2P1, CALCB, LINC01756, ENSG00000279715, ENSG00000254929, NBEA,
KCNC3, SRR, TWF1, EPCIP-AS1, ENSG00000283143, EIF2AK3, TRIM46, DHPS, MIR3936HG, FRG1CP, SKP2, PRAF2, HNF4G, TRIP4, RING1, TMEM68, PLEKHB2, ENSG00000237980, AL162412.1, ENSG00000230865, RHBDD1, ENSG00000239881, NBPF12, ARRDC2, RAB2B,
MIR5684, CNN3, ZNF26, SLC25A5, RNF103, RNU7-27P, RPL36AL, DKFZP434A062, STXBP1, RSPH6A, IDH3B, CENPH, ENSG00000280426, H4C1, ZKSCAN8, ENSG00000280229, ENSG00000266865, ZNF142, BRCA2, AP1S1, RBM43, SLFN12, PURPL, UBE2J1, NEK8,
CR2, TMEM190, KLLN, LARGE1-AS1, ZC3HAV1L, MRPL52, ENSG00000235267, LINC02709, TMEM59L, SLC2A13, SLC16A10, PTPRU, TOMM40, LAMTOR4, SPECC1L-ADORA2A, UBE2L3, FAM120AOS, LMO7, MIR3678, STARD7, ARHGEF11, AGTPBP1, RUNDC1, ZBTB8B, SNORD2,
ENSG00000266445, ACVRL1, C6orf132, PCDH19, TIGD6, NPPC, MED4, MIR6892, WDR20, IRF9, INTS14, DPEP2, PGBD1, UNG, GALNT11, MAP2K3, ENSG00000223473, ATG12, MAP3K6, AGA, TWSG1, MPND, HOXB8, MATN3, RNU4-83P,
VDAC2, METTL25, PCSK2, C2CD3, HAR1B, BTBD10, ABCG1, MLPH, RASL10B, ENSG00000270780, ERP29, MIR191, RN7SL284P, PDIA6, UBA2, KLK4, DAB2IP, KCTD16, SPRYD3, TMEM198B, RNU2-63P, P3H2, LOC124902923, PAXBP1, CABP7,
RPL13P5, MAN1B1-DT, DGKK, DOK4, LOXL3, PITPNB, RAB11B, MRPL48, MRPL24, TEF, WDR47, TCAF1, ARMC2, PPP1R26, AL031848.2, RBBP8, TGFBI, MIR124-3, WDR76, MIR6081, OOEP, SPATA12, VTI1B, PSMA2, CDO1,
SLC15A4, MRPL55, NUP42, PDLIM5, SLCO1A2, MT-TR, GSS, NDUFA1, BCRP3, NRDC, RELA, PTPRE, LIPT2, VTRNA2-1, AC134312.1, TBC1D2, SLC38A1, ENSG00000165121, MARCHF3, GMCL1, TMEM132E, TNPO2, ENSG00000250938, NET1, SERPINI1,
LOC100130602, CD27-AS1, PES1, EPHB4, AHDC1, TXN, FIZ1, MUTYH, MAGOH-DT, EPHX4, TRMT10A, MBTPS2, CCDC112, MIR2113HG, GPR50-AS1, ACOX3, HMGB1, ENSG00000259685, C19orf44, CCNG1, RNU6-664P, CNOT7, P2RX4, AL158835.2, SCAMP1,
UBL7, PABIR2, FRA10AC1, PKM, COL27A1, APRT, ABCB6, CPVL, UFC1, DENND5A, UBE2F-SCLY, REXO5, LINC02458, TIPE3, ENSG00000279227, ZNF506, LOC124904048, RN7SL70P, IFT70B, GPR137B, EPHB6, PFKFB3, NDUFC2-KCTD14, RPS16, FHL2,
ZNG1A, KAT5, RNU6-1097P, HMGXB4, PICK1, SVOP, HEATR1, TMPRSS3, FAM120A, ENSG00000279700, AC010980.1, LOC389199, RPL18AP16, AFG3L1P, AKAP3, ATF2, BDP1, AC010168.2, CDC37, RNF10, INTS10, MORC4, HACL2, HNRNPF, AL160313.1,
KCNN2, PDK3, TMEM183A, HOXB6, GRK3, AC008443.4, MAK16, AC100778.3, ACSF2, HOXC8, ENSG00000232504, SEPTIN2, NPAS2, B3GALT4, SAXO6, TMEM186, AC017104.3, ACTR1B, UBE2L6, ZNF333, MIR4322, COSMOC, EIF1, TPPP, ENSG00000271040,
ZNF391, MINPP1, CMTR2, PMS1, SUGP1, TNS1-AS1, SP4, FAM13A, ENSG00000226435, ENSG00000272801, DALRD3, TMEM14A, ENSG00000277108, HSPBAP1, CRADD, DCAF16, ZKSCAN2-DT, ANKRD13C, ENSG00000277142, MRPL10, ENSG00000269139, BCAP29, HELLS, ENSG00000258666, DIXDC1,
CEP78, BAALC, MIR4727, ENSG00000280277, SCNN1G, CLIP2, ZNF445, TSPAN31, ENSG00000271361, AC009720.1, PCOLCE2, AL078581.3, MRPL20-AS1, PTBP3, SPATA7, BTN2A3P, PCSK5, TMEFF2, RNF169, GRID2IP, GTF3C5, RAB15, ANKFY1, DEF8, MGP,
AC106745.1, HOXB5, FZD9, PLEKHA2, RCC1L, ENSG00000278144, ENSG00000265853, PDCD6IP, ALYREF, CDV3, EXTL1, INTS1, NF2, FTSJ1, FOXF1, SS18L1, RILP, AC078802.1, ENSG00000247324, CCDC110, PANX2, ENSG00000240429, COG1, MID1, CDON,
ZNF114, RASGEF1C, SLC27A4, PINCR, MCAM, SLC2A5, LASP1, CHP1, HCG9, GMDS, NDUFB8, PGBD2, SHE, ADAMTS3, APC, CACTIN, PRDM4, DHRS3, HSPB7, SIRT7, ORMDL3, LCMT2, KCNQ2, LOC105378482, LAMP3,
ENSG00000280040, DESI2, TMEM82, TAPBP, TST, ASIC2, RARS1, ECI2, ENSG00000229754, ZNF185, CFL2, PPP3CA, FLCN, RSPH3, ATL1, ARMC12, ST7L, PRKCZ-DT, RNF111, POLR3C, BCRP8, TGIF2-RAB5IF, AC119403.1, RRP12, KDM5B,
USP36, RECK, MICB, HOXC9, AL844908.1, TOR1AIP2, GATA3, STKLD1, ATP11C, IL12RB2, SHANK2, DDX47, AL138885.2, LINC01431, AC010271.2, LIN7B, NDUFB5, RPL15P13, CEP95, GNAI1, CBX2, MXD3, ROPN1L, RC3H1-DT, AQP6,
MTFR2, AP003119.3, JUNB, WDR74, ARB2A, SLC16A5, AC103702.1, ARPP19, LHCGR, AL355297.3, APBA2, DLG2, QNG1, ZNF274, STAU1, ANKHD1, ENSG00000233313, SCO1, ENSG00000280530, EVA1C, KMT2E, NRM, ADAMTS17, ENSG00000214298, CCDC57,
WEE2-AS1, NEMF, BPNT2, STX17, SLC7A2, H2AZ2-DT, GTF2B, ITSN2, FAM135A, TMEM145, HIF1A, TAOK2, CHST13, BAMBI, ENSG00000179342, RPS6KA2, YAP1, CDC25B, ENSG00000279742, NDUFAF2, FBXO5, STK32C, SLC25A28, SCUBE1-AS1, EPB41L5,
LAMA5, LEO1, NQO1, MLH3, ZP1, ENSG00000253669, AAMDC, MDC1, FIP1L1, NPAP1P4, ACP5, SGTA, AC022916.1, IGF2-AS, PAIP2B, EML3, MIR3153, MROH7, BATF2, ITPR1, INTS4, RIMS3, ENSG00000278380, GSTP1, PRKACA,
SNX13, EP400, KIF11, TNKS, ACTR1A, ALDOA, TPST2P1, HMG20A, EIF5, AL928654.2, AC139149.1, SPECC1, CPQ, SYT12, CNST, COL18A1-AS2, MIR4779, PRKCA, MED12, ZNF585B, ENSG00000236617, LOC101928093, TRIM52, NTNG1, ANKIB1,
Z99572.1, AFAP1L1, TXLNG, SOCS4, CRYL1, BMS1P4-AGAP5, RPL7AP8, ZNF112, ZC3H10, DDR1, SETBP1, AC010319.3, AC133919.1, AC011445.2, ZCWPW2, CITED2, WDR90, LIFR-AS1, MAP7D1, GRM8, ASIC3, PDPN, ASB7, RBSN, AKAP9,
ENSG00000269054, VPS4A, DAGLB, ENSG00000253798, HSF4, AC009961.1, ENSG00000251396, HERPUD2, TRDMT1, LGALS2, TCF25, TMEM223, UBXN1, MIF4GD-DT, ATP5F1E, BCCIP, ALAS1, ERRFI1, ENSG00000064489, PFKM, PDPR, ABCB10, RNF217-AS1, ICAM5, C8G,
ENSG00000271888, HLA-E, CPNE5, ADRA2B, ABHD5, PCGF2, LOC642361, TIGD4, TCEANC, PRR16, TDRD7, SLC38A3, TERC, TNRC6B, SSR2, BCL2L11, CHPT1, CIRBP-AS1, FMN2, TACO1, FGF18, DMRT2, CDKN2A, STRIP2, BCAP31,
ZNF572, LPGAT1-AS1, HESX1, THEM4, BRD2, MGAT4A, WDR35-DT, PIBF1, PREB, RFC3, NFIX, DNAJC4, ARL6IP6, AL049796.1, AZI2, AC016831.5, LAMTOR5-AS1, COL13A1, FABP5P3, ENSG00000280196, DTX3, TARBP1, MND1, ZIC5, GPHRA,
SMARCA1, POPDC1-AS1, FITM2, MALT1, PDF, PATL2, MDN1, SEMA4B, CHST1, LRRC57, CRTC3, GSC, DSTYK, TMEM147, MRPS15, ENSG00000248996, TKFC, ENSG00000261348, GBA2, OTULIN, ZC2HC1C, FBXL8, SCTR-AS1, MLXIP, DDRGK1,
SPATA4, CD300LG, THUMPD3, TTC6, POMP, RAB2A, PRDX4, ZSCAN26, ENSG00000282718, SMURF2, TOLLIP-DT, SSRP1, MAT2A, HAX1, CEP19, RNPC3-DT, C19orf12, ST6GAL2, ENSG00000269303, LINC02166, TMEM150A, NDUFV1-DT, RBPMS, ECH1, MIR34AHG,
SMOC2, P2RX6, FURIN, SEPTIN3, OXSM, BICD2, ENSG00000279407, ACSS1, CNOT11, CD99, EPHA5-AS1, NT5E, RALBP1, PTPN2, AC024267.6, AL356441.1, ACTR3C, TK1, RANBP3-DT, ENSG00000260173, ETNK1, USF2, PSCA, PLEKHG4B, ENSG00000259171,
KDM6B, SSC5D, KLHL29, DRC3, FAM161B, MGLL, LINC02733, RPRM, GAS5, CTH, PITPNA-AS1, SAPCD2, NSMAF, C9, ENSG00000215440, SLC2A1-DT, ATP6V0E2, KLHDC10, PISD, CFAP206, IL17RB, TMLHE, UBE2V2, NIFK, ATG9A,
ADAMTSL5, CCNT1, SNORD100, TAB3, CCDC92, ENSG00000260338, PIGP, AMN1-AS1, NGEF, IGF2BP1, ING1, DVL3, ECI2-DT, LAD1, SKOR2, ABHD2, PDXK, PPP1R3F, RUSF1, DPY30, ENSG00000269469, ADORA1, LOC124900339, TOP1, NFE2L3,
ALDH4A1, AC006026.3, LINC02766, LINC03065, CCDC74B, ATPAF1, ENSG00000188459, ENSG00000174840, LIG4, ARHGEF2, NUDT11, ENSG00000238164, EIF3A, C11orf68, LINC01990, HAUS4, CDC73, GTF2E1, AL645941.3, ABCA17P, MTPAP, CAV1, IRF8, AC104985.1, SNX16,
ENSG00000277966, PSKH1, SRSF3, RPAP2, ENSG00000260282, MTHFD2, PEX19, RPL23AP79, ATP4A, XRCC3, RUFY3, RAP2C, ELFN1-AS1, TMEM39B, LOC107986277, TEX26-AS1, NSUN3, MIR642A, PDE4C, LRRK2, ADI1, RIPOR1, NNT, FRYL, AC068025.1,
MYL6B, PHF6, ADGRE3, MAPKBP1, RBM14-RBM4, ENSG00000257808, PSORS1C1, C19orf25, TMEM121, LOC105370532, ENSG00000280187, ENSG00000256103, ZNF598, MIR27A, INO80D, ZMYM5, ZFP37, UBOX5-AS1, PTPN4, ABCD3, SNORD59A, JDP2, GALNT1, AC125494.1, ZNF672,
BTBD8, SORL1, METTL5, DHX36, AC243829.1, CD63, METTL9, GNG5, RCAN2, PCBP3, RGL2, AL356488.2, SRP72, MIR3195, S100P, KCNJ6, MMS19, PDXDC2P-NPIPB14P, TENT2, CDK5RAP2, LINC02749, RRN3P1, LOC283038, ENSG00000280152, UBE2N,
IFT88, TTC39C, ORC3, SLC6A1, PLCG1, SAMD15, AC055758.1, ENSG00000280321, RPS7, LNC-LBCS, SF3B3, STYXL1, COX7A2L, ISCU, LRRC75A, AP001972.4, RIOX2, ROCK1P1, TMEM86A, EPG5, QTMAN-AS1, APC2, FAM184B, LINC02028, NPAS3,
AC073389.1, ENSG00000268858, SNORD95, DPP4, CTAGE12P, ENSG00000231566, PI4KA, VSTM2B, ENSG00000261458, LOC124903031, MRS2, KRT10-AS1, ENSG00000280440, LOC388282, S100A6, LOC124904522, GNB1L, ENSG00000233806, MGAT4C, CACNG1, TEX10, UBAC2-AS1, ENSG00000227946, CAMK1D, ASAP1,
ATXN3, PRNP, SF3B4, ERCC3, SLC30A6, TF, AL133396.2, E2F8, TRBV6-3, ENSG00000254762, ZNF543, ARHGEF17, DGKA, AC005920.1, SMTN, ENSG00000255141, CENPM, ADNP-AS1, LPXN, MYCBP2, VPS33B-DT, TMEM123, AC019131.1, VAV2, INPP5F,
IGFBP7-AS1, SLC4A8-AS1, ASIC1, DARS2, AC121338.2, INSYN1, GALNT15, RNA5SP34, LRRC8C, ARG2, LINC00886, CNN1, PLA2G4E-AS1, PPFIBP1, KMT5A, C1orf220, GRHL3, XRN1, ENSG00000272916, C5AR1, ENSG00000267748, PSMF1, DENND3-AS1, AC073957.1, SMC2,
NUDT14, ENSG00000275001, MARCHF10, TTC27, VPS25, ENOX1, LOC101929566, ENSG00000237000, MFN1, CDK19, OTULINL, MAP3K3, MKNK1, TIMM50, TOMM22, TAT-AS1, AC074032.1, PFDN4, TTC23L, TBCC, DYNC1LI1, SRGAP2, SYNDIG1L, AC233992.3, NT5M,
C1orf50, APOM, ITPRID2, HEXB, ATP6V1G2, TAPBPL, LINC00639, DORIP1, ENSG00000228956, ARAP2-AS1, RHOT2, MAP3K11, PDE11A, TOP2B, DNAJC5, OTUB1, KIF3B, TP53BP2, RHOBTB3, RSAD2, AC004080.4, CIRBP, RAN, SMPD4P1, NXPH3,
H2AJ, SERPINB8, CMTM4, SOX10, SLC2A6, ENSG00000228801, AL592424.1, RASD1, PDAP1, ABCA11P, UPP2, FAM228B, IGFBP4, B4GALNT4, TRIM24, SGMS1, SRSF8, CAMK2G, NRIP1, TTLL3, ZNF821, ENSG00000231770, ENSG00000261130, RNF217, ISG20,
PPP1R13B, RRP1B, PLEKHG3, MAPKAPK3, ENSG00000280186, PIGQ, ABCF1, ENSG00000236021, FUT9, ANKRD37, ZSCAN16-AS1, ENSG00000280046, GPBP1, PPIL3, FAM86C2P, RC3H2, KIAA1143, FNBP4, ENSG00000242953, ENSG00000243915, APLN, CADM2, IFT46, NAPEPLD, SMYD4,
TMEM25, ENSG00000258011, ENSG00000265888, ENSG00000256083, PPFIA2, AC027287.2, WDFY3, PTRH1, AC097532.2, LYPLA1, YDJC, TLCD4-RWDD3, ADCK2, CCDC24, TRMT61A, LBX2, YTHDC2, DPY19L1, NPAP1P6, VAMP2, HS3ST1, HOXA-AS3, ENSG00000205534, TLN1, PLEKHO2,
AC067750.1, TTLL7, TPK1, NIBAN2, UGGT2, GATA2, KLF13, ENSG00000277577, MANBA, AC002456.1, BKGD, LOC107985532, ZNF557, DGAT1, RTN2, SCAF1, ENSG00000269921, HOOK2, SCAMP3, NKAPP1, GTF3C2, GKAP1, SDF2, SMIM10, AMDHD1,
LEMD3, ENSG00000249898, ENSG00000254854, CCDC178, SMIM2-AS1, RNASEH2A, PALS1, CD81, DNAJB14, SLF2, ENSG00000166848, CIBAR1, AIF1L, MTOR, OBSCN-AS1, ARPC2, NDUFA12, ENSG00000270876, ANKRD23, LRRC24, MECP2, ZBED4, AC106874.1, ENSG00000236355, BCL2L1,
SPPL2B, FUS, SWSAP1, ARHGAP45, ENSG00000234476, GPI, GGH, ABCC9, ZNF408, APEH, MRPL2, INTS15, AP3M1, OXSR1, MT-TN, ASAH1, ENSG00000283635, ENSG00000245526, EDIL3-DT, PPP5D1P, HNRNPM, SLC25A16, MCTS1, ENSG00000253258, ENSG00000254780,
MARS1, CRYM, XRRA1, AC007029.1, LATS1, SALL3, CETN3-AS1, AC011481.1, RBM10, TBC1D10A, STARD13, PRXL2A, ENSG00000249319, HNRNPC, FGGY, ARF4, ELAVL3, FAHD2A, ENSG00000274934, SMIM19, THAP1, LINC00970, ZNF484, ZSCAN30, CAMK1

Factor: AFF4 (ALF transcription elongation factor 4)
